purine nucleoside metabolic process
Saccharomyces cerevisiae S288C, Gene Ontology annotations

The chemical reactions and pathways involving one of a family of organic molecules consisting of a purine base covalently bonded to a sugar ribose (a ribonucleoside) or deoxyribose (a deoxyribonucleoside).

Identifier: GO:0042278
Synonyms: purine nucleoside metabolism
Parent terms: is a nucleoside metabolic process; is a purine-containing compound metabolic process
Child terms with annotated genes: purine nucleoside catabolic process (3); purine nucleoside biosynthetic process (8); purine deoxyribonucleoside metabolic process (1); purine ribonucleoside metabolic process (18)
Aspect: biological process
Evidence codes: IBA biological aspect of ancestor

Genes annotated directly (1):
- POA1 (ADP-ribose 1''-phosphate phosphatase): involved in, IBA

Further genes annotated to more specific terms (19):
- ADE12 (adenylosuccinate synthase)
- ADE13 (adenylosuccinase ADE13)
- ADI1 (acireductone dioxygenase (Ni2+-requiring))
- ADK1 (adenylate kinase ADK1)
- ADK2 (adenylate kinase ADK2)
- ADO1 (adenosine kinase)
- ISN1 (IMP 5'-nucleotidase)
- MDE1 (methylthioribulose 1-phosphate dehydratase MDE1)
- MET6 (5-methyltetrahydropteroyltriglutamate-homocysteine S-methyltransferase)
- MEU1 (S-methyl-5-thioadenosine phosphorylase)
- MRI1 (S-methyl-5-thioribose-1-phosphate isomerase MRI1)
- PNP1 (purine-nucleoside phosphorylase)
- PRM15 (phosphoribomutase PRM15)
- SAH1 (adenosylhomocysteinase)
- SAM1 (methionine adenosyltransferase SAM1)
- SAM4 (S-adenosylmethionine-homocysteine S-methyltransferase SAM4)
- URH1 (trifunctional uridine nucleosidase/nicotinamide riboside hydrolase/nicotinic acid riboside hydrolase)
- UTR4 (putative acireductone synthase UTR4)
- YNK1 (nucleoside diphosphate kinase)
